# abnormal cerebellum anterior lobe morphology

Organism: Mus musculus (genes given as human orthologs)
Source: Harmonizome dataset MPO Gene-Phenotype Associations
Set type: phenotype
Association: gene-phenotype associations from phenotyping studies of knockout mice
Measurement: association by various assays depending on phenotype

any structural anomaly of the region of the cerebellum that is anterior to the primary fissure (Mammalian Phenotype Ontology, MP_0009960)

Genes (10):
- WNT1 (Wnt family member 1)
- UNC5C (unc-5 netrin receptor C)
- FOXB1 (forkhead box B1)
- FGF17 (fibroblast growth factor 17)
- EBF2 (EBF transcription factor 2)
- NPC1 (NPC intracellular cholesterol transporter 1)
- EN1 (engrailed homeobox 1)
- MID1 (midline 1)
- MSX2 (msh homeobox 2)
- GABRB3 (gamma-aminobutyric acid type A receptor subunit beta3)

Link: http://www.informatics.jax.org/searches/Phat.cgi?id=MP:0009960
